IRF9 (interferon regulatory factor 9)
Homo sapiens, ChEA3, GTEx co-expression library

Content: the 300 genes whose expression follows the factor's most closely across GTEx samples

Co-expressed genes (299):
PARP9, IFI35, UBE2L6, PSMB8, TAPBP, PSMB9, RTP4, SAMD9L, IRF7, HELZ2, PSMB8-AS1, HLA-F, CYBC1, ADAR, NLRC5, TRIM21, BTN3A2, SIPA1, PSMB10, PSME1, BTN3A3, TYK2, UNC93B1, PARP10, SP110,
PTPN6, PARVG, TRIM22, SASH3, MX2, GSDMD, ARAP1, MFNG, ARHGAP4, BTN3A1, HLA-A, IFITM1, PHF11, PIK3CD, RNASET2, CYBA, TAP2, DHX58, EPSTI1, APOBEC3D, NMI, TAP1, LIMD2, USF1, SLC15A3,
ISG20, SHISA5, ARPC1B, GIMAP2, ARHGEF1, CORO1A, TYMP, PLCB2, IFNAR2, CARINH, FERMT3, PARP14, UNC13D, CD37, ABI3, FES, DTX3L, JAK3, LY86, BTK, TRAF3IP3, PLEKHO2, B2M, ARHGAP30, HCP5,
CASP1, INPP5D, ACAP1, RNF213, UBA7, AIF1, RIGI, TBC1D10C, PARP12, DOCK2, SNX20, OAS1, IKZF1, RASAL3, DDX60L, LILRB1, OGFR, GRAP, DENND1C, SP140L, TNFRSF14, VAV1, HLA-DOB, GNAI2, TMC6,
LTB, HLA-B, CSK, IGFLR1, ITGB2-AS1, ARHGAP45, DOCK8, PSME2, FGD2, MIR3667HG, ATG16L2, ARHGAP25, IL12RB1, CARD8, CARD16, CARD9, LYN, CD53, NRROS, LINC00528, IL10RA, PTPRCAP, ZBP1, CD180, NAPSB,
TCIRG1, IFI44, GPR65, ST8SIA4, THEMIS2, CORO7, TMC8, GRK2, HSH2D, SYK, GMIP, IL18BP, LAT2, ITGAL, RHOH, MLKL, ARHGAP15, RAC2, KLHDC7B, CD52, CNPY3, IRF2, HCLS1, PLCG2, NCKAP1L,
SP140, CALHM6, SLAMF6, AKNA, NLRC3, COTL1, APOBEC3G, FLI1, MOB3A, RNF166, GPR132, MYD88, PATL2, CCND3, FKBP15, CASP10, GMFG, BATF, GPSM3, HLA-DMB, RGS19, CCR5, ARHGAP9, LAPTM5, DOK1,
IL2RG, CDC42SE1, AIM2, CNR2, WAS, ADPGK, PIK3R5, SAP25, CIITA, APOBEC3F, MX1, TMEM156, RENBP, WIPF1, CD33, TMEM106A, NCF1, IL27RA, NCF1C, MAP4K2, CYBB, CD79B, PARP8, CYTH4, LST1,
ARPC4, CD27, MAP4K1, XAF1, NCF1B, HLA-DMA, MAP3K11, RINL, SCIMP, CD300A, SIT1, RBCK1, PLAAT4, LILRB2, FMNL1, PSTPIP1, DOK3, LCP2, HLA-C, CD74, LGALS9, GIMAP4, SP100, TLR6, DENND2D,
DEF6, TASL, TAPBPL, IFI30, ALPK1, CD86, GNGT2, RIN3, ARHGDIB, VASP, IRF5, LINC01410, P2RY8, LSP1, GRK6, PLEK, CARD11, SLC12A9, TRIM25, CD84, HLA-DPB1, GIMAP1, MEF2B, ZFYVE9, PIK3AP1,
ANKRD13D, SIGLEC10, AOAH, APBB1IP, FGD3, RPS6KA1, SNX11, BIN2, MPEG1, GVINP1, STK4, KLHL6, PDE6G, CGAS, SOWAHD, MYO1G, LRRC25, MCTP2, FCGR3A, GRAP2, PPM1M, ZC3HAV1, POU2F2, CERKL, CCR1,
UBASH3A, TIPE2, MITD1, CD300LF, PSD4, SECTM1, ADAM8, NECAP2, ARPC3, TBXAS1, PTPN18, PTPN22, HLA-E, LILRA4, NDOR1, CARD8-AS1, PPP1R18, ZC3H12D, LAIR1, PCED1B-AS1, IFIT3, LINC00861, CFP, BATF2
